chondroitin sulfate metabolic process (GO:0030204)
Caenorhabditis elegans, WormEnrichr library GO Biological Process AutoRIF Predicted zscore

Set type: genes predicted for the term from their co-expression with genes already linked to it

Genes (200):
abi-1 acly-2 acs-13 acs-19 acs-4 C01F1.6 C06A1.4 C14B1.7 C16C10.1 C17H12.2 C27D9.1 C50B6.3 C50E3.11 C50E3.5 car-1 cbd-1 cdc-48.1 ced-3 cept-2 cey-2 cey-3 cgh-1 chin-1 chs-1 cht-3
clk-2 cpar-1 cpb-3 cpg-1 cpg-2 cpg-3 cpn-1 ctns-1 cye-1 cyld-1 cyn-7 cyp-31A2 cyp-31A3 cyp-31A5 D1044.6 D1054.10 dab-1 dagl-2 daz-1 dgtr-1 dpf-5 dro-1 E02H9.7 egg-1 egg-2
egg-3 egg-4 egg-5 egg-6 elli-1 ent-5 F12E12.6 F31F6.1 F33E11.2 F43D2.2 F54D11.3 F54E12.2 F55A11.7 F56C9.6 gfat-1 gfat-2 gla-3 gld-1 gldi-2 gldi-5 glh-2 gln-5 glp-1 gyg-2 H05L14.2
him-3 hpo-40 hrde-1 hxk-1 ife-3 ima-1 ima-2 inpp-4B inpp-5K inx-8 K04C1.5 K09D9.12 K11H3.4 K11H3.8 K12D12.5 kca-1 lbp-9 lin-41 lotr-1 lst-4 maph-1.2 marc-3 memi-1 memi-2 memi-3
mex-1 mex-5 mip-1 mip-2 mre-11 mrp-4 mrp-7 msh-6 nefr-1 nemp-1 nos-1 npp-14 npp-9 oma-2 oops-1 par-3 parp-1 perm-1 perm-2 pipp-4P plk-2 plk-3 pod-1 ppm-1.A ptc-1
puf-10 puf-11 puf-3 puf-5 puf-8 pup-2 pygl-1 R04D3.3 R07B7.2 R10H10.7 R119.1 rev-3 rga-3 rme-2 rml-1 rnp-8 rpl-11.1 rskn-1 scav-2 sel-5 sep-1 skpo-1 slfl-5 snpc-1.2 spe-39
sqv-1 sqv-2 sqv-4 sqv-5 stha-3 syx-18 T01C3.3 T04A8.7 T05H10.1 T09F3.2 T10C6.7 T19B4.5 T21B10.3 T22D1.5 T23B12.6 T24D1.3 tbcd-1 tcc-1 tdc-1 ubxn-6 ule-3 ule-5 usip-1 vha-7 vit-1
vit-2 vit-3 vit-4 vit-5 vit-6 vps-35 W06B4.1 W08F4.3 wago-1 wago-4 wdr-5.3 wee-1.3 xnd-1 Y41D4B.4 Y43E12A.3 Y53C12A.11 Y56A3A.16 Y59A8B.21 Y65A5A.2 Y75B12B.1 ZK637.6 ZK973.1 ztf-20 zwl-1 zyg-11
